Organism: Rattus norvegicus
Source: Alliance of Genome Resources disease annotations
Evidence codes: IEA electronic annotation

Associated genes (1):
- Pex1 (peroxisomal biogenesis factor 1): implicated via orthology, IEA based on PEX1 (Hsa)

Disease: Heimler syndrome 1
A peroxisomal biogenesis disorder that is characterized by sensorineural hearing loss, generalised enamel hypoplasia of the permanent dentition with normal primary dentition, and nail defects and has material basis in homozygous or compound heterozygous mutations in the PEX1 gene on chromosome 7q21.
Identifier: DOID:0080623
Synonyms: bilateral sensorineural hearing loss, enamel hypoplasia and nail defects; Deafness Enamel Hypoplasia Nail Defects; Hearing Loss, Sensorineural, With Enamel Hypoplasia And Nail Defects; Heimler syndrome; HMLR1; PBD1C
Parent terms: is a autosomal recessive disease; is a peroxisomal biogenesis disorder; is a sensorineural hearing loss; is a amelogenesis imperfecta; is a Malformed Nails
